# BLOC1S5

Organism: Homo sapiens
Source: miEAA, NPInter mature

microRNAs (14):
- hsa-miR-3666
- hsa-miR-361-3p
- hsa-miR-489-3p
- hsa-miR-376a-3p
- hsa-miR-301a-3p
- hsa-miR-130a-3p
- hsa-miR-130b-3p
- hsa-miR-152-3p
- hsa-miR-4295
- hsa-miR-301b-3p
- hsa-miR-19b-1-5p
- hsa-miR-27b-3p
- hsa-miR-376b-3p
- hsa-miR-454-3p
